Organism: Homo sapiens
Source: Harmonizome
Statements describing functions of genes distilled from biomedical publications

## handled
Genes: NLRP3, UMOD

## cd105ki67
Genes: ENG, MKI67

## mir243p
Genes: MIR24-1, MIR24-2, MIR27A, MXI1

## cd11ccd86
Genes: CD80, CD83, CD86, HLA-DRB1, ITGAX

## obstructioninduced
Genes: CAV1, GATA6

## dad
Genes: FHOD1, HDAC3, INF2, NCOR1, NCOR2, TP53

## nlrp12
Genes: FAF1, NLRP12, NLRP6, PRDM1

## egfrtransactivated
Genes: AKT1, CXCR2, EGFR, NFKB1

## egfrtk
Genes: EGFR, IL31, IL33

## factortnfalpha
Genes: BCL2, TNF

## fatigued
Genes: IL6, NPY, TNF

## ulcerated
Genes: KIR2DL3, KRAS, MSH3

## cdc2dependent
Genes: ODF2, PLK1

## egfrher2overexpressing
Genes: BRAF, CDK1, EGFR, ERBB2, KRAS

## egfrher2bispecific
Genes: EGFR, ERBB2

## moderatetostrong
Genes: CCR7, CDX2, DIO1, GNAS, IGF2BP3, TTF1

## c187tc
Genes: NT5C3A, UMOD

## moesinradixin
Genes: ANO1, EZR, MSN, RDX

## hypertensionph
Genes: FGF2, SLC6A4

## mir1273p
Genes: MIR127, MIR376A1, MIR652

## cirrhosisinduced
Genes: GRK2, AGTR1, ARRB2

## cd66c
Genes: CEACAM6, CRLF2, IL2RA

## saltinduced
Genes: COMT, FH, PIK3CG, RAD51, UCP2

## mir12923p
Genes: MIR129-1, MIR129-2

## egfrmapk
Genes: CAV1, EGFR, MAPK14, MAPK8, PRSS8, TFF2

## oligodendrocytemyelin
Genes: OMG, RTN4R

## lbp32mgr
Genes: GRHL1, TFCP2L1, UBP1

## periodontitisinduced
Genes: IL1A, IL1B, TNFSF11

## cd44slc1a2positive
Genes: CD44, SLC1A2

## cst1
Genes: CST1, CST2


Collection: GeneRIF Biological Term Annotations
